Organism: Arabidopsis thaliana
Source: Gene Ontology annotations
Aspect: biological process
Evidence codes: IBA biological aspect of ancestor

Genes annotated directly: involved in, IBA (5):
- AT1G64150 (Uncharacterized protein family (UPF0016))
- AT1G68650 (Uncharacterized protein family (UPF0016))
- AT1G25520 (Uncharacterized protein family (UPF0016))
- AT5G36290 (Uncharacterized protein family (UPF0016))
- AT4G13590 (Uncharacterized protein family (UPF0016))

GO term: Golgi calcium ion homeostasis
Any process involved in the maintenance of an internal steady state of calcium ions within the Golgi apparatus of a cell or between the Golgi and its surroundings.
Identifier: GO:0032468
Synonyms: calcium ion homeostasis in Golgi; Golgi calcium ion concentration regulation; regulation of calcium ion concentration in Golgi; regulation of Golgi calcium ion concentration
Parent terms: is a intracellular calcium ion homeostasis
